# TG(18:1(11Z)/14:0/18:1(9Z))[iso6]

Organism: Homo sapiens
Source: Harmonizome dataset HMDB Metabolites of Enzymes
Set type: metabolite
Association: protein-metabolite associations by manual literature curation
Measurement: association by literature curation

Genes (26):
- APOC2 (apolipoprotein C2)
- CEL (carboxyl ester lipase)
- CES1 (carboxylesterase 1)
- DGAT1 (diacylglycerol O-acyltransferase 1)
- DGAT2 (diacylglycerol O-acyltransferase 2)
- GPAT3 (glycerol-3-phosphate acyltransferase 3)
- LIPC (lipase C, hepatic type)
- LIPE (lipase E, hormone sensitive type)
- LIPF (lipase F, gastric type)
- LIPG (lipase G, endothelial type)
- LPL (lipoprotein lipase)
- MGLL (monoglyceride lipase)
- MOGAT1 (monoacylglycerol O-acyltransferase 1)
- MOGAT2 (monoacylglycerol O-acyltransferase 2)
- MOGAT3 (monoacylglycerol O-acyltransferase 3)
- MTTP (microsomal triglyceride transfer protein)
- P4HB (prolyl 4-hydroxylase subunit beta)
- PLB1 (phospholipase B1)
- PLIN4 (perilipin 4)
- PNLIP (pancreatic lipase)
- PNLIPRP1 (pancreatic lipase related protein 1)
- PNLIPRP2 (pancreatic lipase related protein 2 (gene/pseudogene))
- PNLIPRP3 (pancreatic lipase related protein 3)
- PNPLA2 (patatin like domain 2, triacylglycerol lipase)
- PNPLA3 (patatin like domain 3, 1-acylglycerol-3-phosphate O-acyltransferase)
- PNPLA4 (patatin like domain 4, phospholipase and triacylglycerol lipase)

Link: http://www.hmdb.ca/metabolites/HMDB10435
